Organism: Danio rerio
Source: Alliance of Genome Resources disease annotations
Evidence codes: IEA electronic annotation

Associated genes (2):
- sdha (succinate dehydrogenase complex, subunit A, flavoprotein (Fp)): implicated via orthology, IEA based on SDH1 (Sce)
- cdkn1bb (cyclin dependent kinase inhibitor 1Bb): implicated via orthology, IEA based on Cdkn1b (Rno)

Further genes annotated to more specific terms (19):
- aip (AHR interacting HSP90 co-chaperone)
- bmp4 (bone morphogenetic protein 4)
- cdh23 (cadherin related 23)
- cdkn1a (cyclin dependent kinase inhibitor 1A)
- cebpd (CCAAT enhancer binding protein delta)
- egfra (epidermal growth factor receptor a (erythroblastic leukemia viral (v-erb-b) oncogene homolog, avian))
- egfrb (epidermal growth factor receptor b (erythroblastic leukemia viral (v-erb-b) oncogene homolog, avian))
- gnas (GNAS complex locus)
- gpr101 (G protein-coupled receptor 101)
- hpgd (15-hydroxyprostaglandin dehydrogenase)
- men1 (multiple endocrine neoplasia I)
- myca (MYC proto-oncogene, bHLH transcription factor a)
- mycb (MYC proto-oncogene, bHLH transcription factor b)
- prl (prolactin)
- prl2 (prolactin 2)
- ptgs2a (prostaglandin-endoperoxide synthase 2a)
- ptgs2b (prostaglandin-endoperoxide synthase 2b)
- usp8 (ubiquitin specific peptidase 8)
- zgc:56585 (zgc:56585)

Disease: pituitary adenoma
A pituitary gland benign neoplasm that derives from glandular epithelial cells.
Identifier: DOID:3829
Synonyms: adenoma of the pituitary gland; pituitary adenomas; pituitary gland adenoma
Parent terms: is a pituitary gland benign neoplasm; is a adenoma
Child terms with annotated genes: pituitary adenoma 5 (1); pituitary adenoma 1 (1); pituitary adenoma 3 (1); functioning pituitary adenoma (16)
